# 1,9-Pyrazoloanthrone TTD 00000196

Organism: Homo sapiens
Source: Enrichr library DSigDB
Set type: genes related to a drug: targets, kinase assay hits, perturbation signatures and literature links
Resource: http://tanlab.ucdenver.edu/DSigDB/DSigDBv1.0/

Genes (28):
AHR, ALDH1A1, AURKB, CLK2, CYP1A2, CYP2D6, CYP3A4, DAPK3, HIF1A, IL1B, KLK7, MAP3K5, MAPK1, MAPK10, MAPK8, MAPK9, MDM2, MDM4, NAE1, PABPC1, PIM1, PIM2, POLB, STK16, STK3,
TDP1, TTK, UBE2M
